Organism: Homo sapiens
Source: miEAA, NPInter mature

microRNAs (20):
- hsa-miR-34a-3p
- hsa-miR-449a
- hsa-miR-449b-3p
- hsa-miR-367-3p
- hsa-miR-424-5p
- hsa-miR-199a-5p
- hsa-miR-363-5p
- hsa-miR-199b-5p
- hsa-miR-195-3p
- hsa-miR-497-3p
- hsa-miR-3129-5p
- hsa-miR-25-3p
- hsa-miR-503-3p
- hsa-miR-92a-1-5p
- hsa-miR-423-5p
- hsa-miR-92b-3p
- hsa-miR-15b-5p
- hsa-miR-16-1-3p
- hsa-miR-212-5p
- hsa-miR-34c-5p

microRNA set: LY6K
